Gene list: PMC7753942 F2
Species: Homo sapiens
Database: Enrichr library PFOCR Pathways 2023
Study: PMC7753942
Set type: genes read from a pathway figure of a published paper
Resource: https://pfocr.wikipathways.org/

Genes (9):
ACE2, CD4, IRF3, IRF9, JAK1, JAK2, MAVS, STAT2, TYK2
